# ZNF670 (zinc finger protein 670)

Organism: Homo sapiens
Source: TFLink, small- and large-scale evidence

Targets (3):
- CASC3 (CASC3 exon junction complex subunit)
- STAT6 (signal transducer and activator of transcription 6)
- TMEM255A (transmembrane protein 255A)
